LSAMP (Homo sapiens): relations recorded in curated interaction databases

LSAMP interacts with BECN1 (IntAct) [PMID 32814053]; CD248 (IntAct) [PMID 32814053]; CENPV (IntAct) [PMID 32814053]; DELE1 (IntAct) [PMID 32814053]; DNAAF2 (IntAct/BioGRID) [PMID 26186194, 28514442, 33961781]; ELK3 (IntAct) [PMID 32814053]; H3-5 (IntAct) [PMID 32814053]; HTT (IntAct) [PMID 17500595]; ITGB3BP (IntAct) [PMID 32814053]; LRRC61 (IntAct) [PMID 32814053]; MAPT (IntAct) [PMID 32812023, 35063084]; MED21 (IntAct) [PMID 32814053]; METTL27 (IntAct) [PMID 32814053]; MYC (BioGRID) [PMID 35013218]; NEGR1 (IntAct/BioGRID) [PMID 21982860]; NTM (IntAct/BioGRID) [PMID 21982860]; PCDHGC3 (IntAct) [PMID 32814053]; PLB1 (IntAct) [PMID 32814053]; PRNP (HPRD) [PMID 15146195]; SMARCD1 (IntAct) [PMID 32814053]; SOX2 (BioGRID) [PMID 34732716]; STAM (IntAct) [PMID 32814053]; THAP3 (IntAct) [PMID 32814053]; TRIM67 (BioGRID) [PMID 36215168].